Organism: Homo sapiens
Source: Harmonizome dataset JASPAR Predicted Human Transcription Factor Targets 2025
Set type: transcription factor
Association: target gene-transcription factor associations predicted using known transcription factor binding site motifs
Measurement: association by computational motif search

Genes (2500):
ZNF430, CHRM2, H4C15, CNKSR2, PPP4R4, CST8, KCNRG, EIF4A1, H3C7, PPP1R42, CTSC, UBXN2B, CYBB, SPECC1L, DPF2, MYRFL, USP14, GNA15, OR8U1, OR4C6, ORAI1, MMP25, NAALADL2, OR11H4, NBPF6,
COPS5, PRKCG, BUB1B-PAK6, BORCS7, OR2L2, GOT1L1, MTO1, CGAS, SLC39A10, OR2L3, LDB2, MAP2K5-DT, COPS2, API5, TRMT9B, PCDHGA5, GALNT5, ABCA10, DAB2, PPP1R15A, OR2AK2, CLEC4G, NRBP1, PCBP2, SKOR1,
OR4P4, ASDURF, CRIPTO3, PTCHD4, H2BC4, VWA5A, TLCD3B, TCEAL6, HTN1, B3GNT6, TCTN2, ZNF561, IFNA7, NUP214, MS4A12, TRPC1, OPN1MW3, SPAG1, KANSL1, GALNTL5, TRIM51G, MCOLN2, PRKG2, TRIM15, CDC73,
CHD3, ERICH2, TTC1, RGS1, MEN1, CD163L1, DRC2, ABCB1, PPARGC1B, BPNT1, OR14A16, GRM3, PMEL, RB1CC1, IFNA16, IFNA21, ADH7, MAGEA9, OR2L5, EYS, RNF7, SCN3A, ZNF705A, OR5K3, OR6C3,
SPATA18, EHF, SLCO1B1, OR8H3, UGT2B7, GJA9, CD160, CATSPERB, DUS2, NXPE4, A1CF, FGF12, OR1L8, CYP7A1, MED21, BAAT, MRPL37, GSTO1, SERPINI2, LRRC31, CD55, OR11H7, CLEC1B, DEFB127, GLYAT,
CALHM5, KLF5, CSN1S1, RGS9BP, OR5B12, SETBP1, CD3E, SCYGR1, CDH19, PCDHA11, OR2M3, FBXL5, ZBED11, EIF2S3B, TMPRSS11A, PGBD1, OR2M2, CAVIN4, SLAMF7, ARHGEF26, PCDHA2, OR4K14, GPR34, CEP97, ICOS,
KLRC2, FRRS1, SUCNR1, CR2, NAA38, IFNA17, UGT2B10, SLC38A1, SSR3, BABAM1, MYLK4, AGR3, ENAM, IRF2-DT, TRNAU1AP, CTLA4, TRIM64, ANXA10, GTF2I, TOR1AIP1, JADE3, MGAT4C, LUC7L3, HTR1F, YY2,
OR10J1, SCNN1B, PCDHA5, FAM25G, EFCAB13, TXK, TARP, CLDN23, SLCO1B3, PDHX, MBNL2, ZIM3, FBN2, PDHA2, OR4A15, CRB1, INPP4A, MRPL47, TRIM43B, VTA1, TSPAN19, LRRIQ1, KLRC4-KLRK1, IQCJ, MTX2,
FXR1, ACVR1B, KLF7, TSHB, TMPRSS11F, ZSCAN2, KERA, ZNG1E, FCAR, PABPC3, TRAF1, ANTXR2, CLIC4, RTL3, EBLN1, PCDHA8, SNX31, TENT2, AMY2B, OR10G8, TOMM22, MIER3, HEPACAM2, MAGEB18, STATH,
SLC7A9, MBTPS2, ARMCX5-GPRASP2, PTP4A1, TCEAL1, CP, SLCO1C1, OR4C13, DHRS9, CRYGS, MMP7, NFATC4, HTN3, SLC22A9, PLN, STEAP2, NPIPB6, CC2D2B, SDHAF1, OR2T33, RPGRIP1, ST3GAL4, OR1R1, MAGEA8, TM6SF1,
BMP2, IFNA14, SLC9A1, FAM246B, KLHL6, NDUFB5, EVI2B, CCDC54, RNF114, SPMIP7, DEFB131B, FEM1C, PCDHGB7, H2AC11, LIPH, FMO4, KRTAP20-4, TATDN3, VN1R1, VPS72, IFI16, NPVF, DEFB131A, OR5T2, UGT2B28,
F9, OR14C36, DSCAM, PRR23D2, OR11H1, OR11H12, ANO3, F13B, SH3BP5, KRT222, OR10A7, NOX1, CARD6, GLYATL3, OR4K17, SMG8, FOXR1, AGPAT5, OR5M3, OR5K4, IFNW1, GOLGA1, OR6Y1, ADAMTS15, GPR65,
MMP8, MRPS30, ZNF596, IL15, SH3RF2, CSTA, OR5M1, NT5C1B-RDH14, PLA2G4A, SLC9C1, CD1E, PIK3C2G, DGKB, HSFY1, LRP12, TLR6, LEMD3, ACE2, CCR2, CHGA, NPIPB7, SEPTIN8, IL3RA, NSF, ZYG11A,
ADAMDEC1, OR8J1, RNGTT, PTRH2, MEF2C, MLST8, OR2T5, PCDHGB2, TMIGD1, GMNC, PGAP6, NAE1, CDK8, TMLHE, LRRC19, SPTA1, OR4D11, NLRP12, PAGE2B, COQ10A, GDI2, NEUROD6, PRAMEF26, GARIN6, DEFB113,
COL5A2, OR4S1, GYPE, TMEM98, SLC26A7, ECSIT, OR4B1, ARL4D, TMIGD3, EXO5, ZNF136, GUCY2D, UGT2A1, CNNM1, OR5D14, IFNA13, IGFL4, ASB17, CEP15, INSIG2, TAX1BP1, AMTN, RGS21, IFNA10, IFNA4,
ZNF484, OR4L1, AP1AR, KRTAP2-2, EXOC1, LMO3, OR2A14, CDK1, TLR1, EPG5, HSFY2, OR2G6, TMEM52B, BTN3A3, COPG1, PCDHA6, CTSV, ZNF546, GPR15, ALG13, GNAT3, SUMO4, FOXG1, OCRL, OR8J2,
TAF7L, OMD, ZNF451, OTOL1, PLEKHH2, RNLS, CRYAB, OR8J3, CFH, OR5D3, OR6C65, KRTAP20-2, KRTAP22-2, PCDHB9, FAM47C, BCHE, MAGED1, SELENOP, DNTT, PIF1, APOL5, MBD3L5, UTP20, UBAP1L, OPN3,
SOCS4, PYDC2, BMX, PCDHGA12, OR6A2, PTX3, RBMXL2, OR6C76, PPM1B, ARHGEF33, IFNA1, DTNA, SPINT4, TP63, FKBP1B, WDCP, SLC9A9, FPGT-TNNI3K, IARS2, A2M, PCDHA1, ARID1B, SDHC, OR1Q1, ABCA9,
SPATA31C1, COL3A1, EPC1, RPL21, SLC15A5, REP15, OR5AC2, IBA57, TNIP3, NBDY, SYNPO2L, TAS2R20, EID1, CSGALNACT2, XIRP2, LYZL1, CLCA4, SCN2A, OR2B2, AKR1C4, ANKRD37, THSD1, TAAR9, ST6GALNAC3, FMC1-LUC7L2,
ABCE1, YIPF4, OMG, MUC19, HEMK2, SAMSN1, IL36RN, WFDC11, UBE2E3, PKD1L2, MCTS1, SPATS2L, ULBP2, ZDHHC4, ARMH3, INTS6L, LRRC30, FUNDC2, IDO2, SF3B2, ADAM28, KLHL41, LINC02762, NFKBIZ, NDRG1,
DTX2, KRT28, PIWIL3, KCTD18, PCDHA10, COMMD10, FABP9, PGLYRP2, TJAP1, SPESP1, LGALS1, VN1R5, PSMA6, NMBR, OR4K13, SERPINE3, KLK14, PLPPR2, CARD18, TCEAL2, SIL1, CFAP68, CBL, TMEM236, GALNTL6,
TMPRSS11D, OR2L13, ADGRL2, CLDN10, DRD3, OR2L8, KLRK1, TBC1D19, GLMN, TPD52L1, TLR7, UBQLN2, OR8H2, PNLIPRP3, RAB40A, FRMD7, TECRL, UGT2A3, CCT2, ARHGEF18, OR8K5, EEF1A1, HIVEP2, AGR2, CYLC2,
CRISP1, HVCN1, CCDC172, RNF43, OR51M1, TMT1A, SLITRK6, REXO2, SPACA3, CHEK1, MSH5, OR6C6, OR6C75, OR8U3, ITGA10, GJE1, GSTA5, ITGAX, KIAA0232, ZNF397, GID8, DYNC1I2, NUPR2, OR5AR1, CASQ2,
TAAR1, OR13A1, PPP1R2B, ARL13A, SYT1, IFNA6, CYLC1, CUBN, C8A, IFNA8, TRO, DEFB126, MED6, SKA1, MAT2B, CFAP36, MYRIP, OR5V1, CYP4A22, RGS18, SPINK13, FGB, TNFSF8, TRIM69, SUOX,
SPINK1, PTHLH, SSB, SLCO1B3-SLCO1B7, DYDC2, KRTAP19-4, BCL11B, MYCT1, SSU72L3, ATF6, SYNPO2, ATXN1L, GALNT3, SPATA31A5, SPATA31A6, NXPE2, SYTL5, SPRR2E, BCO2, C1D, OR8A1, TRAPPC3L, ASPM, COBLL1, NHLH2,
NOX4, OR4K1, ODAM, JCHAIN, NPIPB11, OR2D3, UGT2A2, LIPM, P2RY14, MMP12, SMPDL3B, LIPF, DAOA, KDM3A, STARD3NL, POU5F1, MUC15, NUBP2, DYNLT3, ARHGAP11A-SCG5, ANKRD55, DDX56, EVI5, ZNF791, OR4F29,
OR4F21, OR4F16, SNX12, IDS, SPATA31A1, RAB11A, MTHFD2L, AREG, GATB, OTOGL, OR8K1, MTRFR, MUL1, PAGE2, GRAP2, LRRC37A3, CD200R1, CALCRL, AASDHPPT, NCOA7, TUSC3, SPATA31A7, NOX3, IGSF23, OR51T1,
FUT8, TAS2R10, GPT2, OR10AG1, LIPI, OR13G1, GCNT1, SULT1C4, CD36, DNAJC12, ARL14EPL, CENPS-CORT, MRPL44, OR51A4, S1PR1, CPE, OR56B4, TRAM1L1, LAMB4, ZBED8, TMEM212, OR8G3, PPP1R12B, NME9, LONP2,
XAGE2, WDR36, DRICH1, FASLG, ECM1, SPATA21, CACNB3, EXTL3, ZNF713, CAPNS1, SOSTDC1, OR2T12, CDCA4, JAM3, SFI1, PRDM7, VPS25, KRTAP19-1, VRK1, UFL1, GULP1, VAPB, PHYHD1, AKAP14, MAGED2,
TRIM43, DMRTA1, PCDHA13, NCKAP5, TAF5, OR6C2, OR4K2, CLASRP, OR6C70, MAGIX, OR5L1, KLRF1, PIAS4, SCAF1, SPX, KLRC4, CCL23, YJU2, PLA2G4C, RPL11, SEPTIN14, MYPN, UTP14A, DSPP, KLHL4,
NFAT5, MYADML2, UFC1, FDCSP, CPA2, OR51A7, ZNG1F, CRLS1, KRTAP3-2, CXXC4, MRLN, SMIM31, TMPRSS11E, DNAAF4, CHAC2, ZNF623, SEMA6A, STX19, COL19A1, OR2T3, PARP11, SREK1IP1, TSPAN3, AMOTL1, DOP1A,
POLR1B, RIMBP2, UGT2B15, PPDPFL, DYNLT5, PMS2, OR12D1, PRCP, PCNX4, TP53I13, KRTAP7-1, KRTAP19-3, TERB2, METTL17, SMIM19, ZKSCAN3, CRISP3, ZNF217, DEFB107B, LRRC70, HS6ST2, DCUN1D1, PSKH2, IFNG, MMRN1,
IFNB1, LRRK2, ECT2, P2RY10, FAM47B, PRDM9, OPN5, CHMP7, DLC1, AGTR2, FKBP1C, KPNA2, RTCB, ANK2, OR4F17, RXFP1, ZBBX, ADGRL4, OCIAD1, EQTN, POLR1E, KRTAP21-2, PXDNL, HYLS1, OCEL1,
GBP2, ZNF268, MIS18BP1, RERGL, TTC39C, SRFBP1, OR5I1, SLC5A7, SLC39A8, WFDC13, PRR32, GRAMD2B, NGLY1, TFAP2D, GFRAL, SLC44A5, CROCC, SCN9A, STEAP1, PRRG4, KIFAP3, RBSN, IMPG2, EIF4B, SLITRK5,
PCDHA3, FYRD1, ZSCAN16, ZFP42, TMPRSS15, RXFP2, HSD3B2, ALS2, ANGPTL1, ZFAND2B, WDR41, FZD9, PRRX2, OR6C68, TRIM2, UTS2, ZNF573, GRXCR2, CASP5, LOC105378220, GPR45, SLU7, OR8H1, NUDT13, NCAM1,
NLGN4X, CLPSL2, SLC16A12, PHYH, RAB33B, TIMD4, ZFP69, RPL13A, PLIN4, HMOX2, ZBTB40, SPATA12, OR5D16, GNB5, MNDA, FABP4, MRPL30, TMEM17, PLPP6, PAN3, ACSM6, PLEKHS1, OR1L6, CRISPLD1, ST6GALNAC5,
RPS6KA6, LMO7, OTX2, PDE8B, TRIM28, C1QTNF9, TRIQK, NPIPB9, OR4K15, SEC24A, HOMEZ, LYG1, CD226, SMCO3, DYTN, PHOX2B, GBP7, TMEM207, EAPP, TRHDE, CLCA1, METAP2, SSU72L5, ZNF664, GFRA1,
CFAP126, GRIK5, CCIN, ZNF84, IL2, GARIN4, LY6S-AS1, MPZ, TNPO1, GSTA2, CREB5, VGLL1, IFIT1B, SMARCA2, OR4M2B, AS3MT, OPRPN, NAGK, ERMN, RPS27, PMPCB, DGUOK, ATP13A5, CDH10, TCEAL7,
TYRP1, ZFX, RGL4, PCDHGB6, SLC25A38, OR6C74, TRMU, SLC19A1, RAPGEF4, P2RY12, STAT4, PCDHB15, TMEM225B, BTN1A1, DEFB108B, ARTN, BCKDK, TINAG, CATSPERT, WASHC4, TRIM6-TRIM34, CHPT1, USP30, IRF1, ARL6IP5,
OOSP2, TNFSF18, GORASP2, DDB2, SPATS2, INCENP, CD101, ELMO2, CHL1, LMNTD1, KRTAP13-4, GRIA2, EXOSC3, ALG10B, MAPK8, TRIM49D2, ZNF750, BCL9, GPD1L, EIF3C, NFKB2, RYR1, CXCR1, ZNF500, KIF14,
SPINT1, NCK2, SLC18A1, FKBPL, PEX11G, NCMAP, ADAM21, COX16, SYNJ2BP, SYNJ2BP-COX16, ZCCHC13, RECK, DPPA2, SLC16A4, HADH, FAM229B, MSANTD5, CARHSP1, ICE1, KIAA0408, GMEB1, SLC6A4, CFAP206, ACY1, CD300LG,
OR2W1, GIPC3, ZSWIM8, SMUG1, CFAP300, CEACAM18, HLA-DQA2, IZUMO2, OR5T1, C1QTNF1, CSTL1, SCG2, PPP1R3A, COL28A1, SRARP, GIMAP2, IER3, TCEAL4, NBPF19, PLS1, RIPOR2, UBE2U, TAF11L11, GJA1, S100PBP,
GAPDHS, MPG, INPP1, FOXP1, PWWP3A, ZNF691, GBA3, SRRM5, MED23, ENPP3, XPOT, ZNF114, HECTD2, PALD1, PP2D1, DUT, GALP, MYL1, ZSCAN5B, FTO, DDHD2, CTRC, AKR1C1, GZMK, OR13D1,
DUXB, SEMG2, CD163, ZNF543, FCRL5, MAP3K4, HNF1A, NIPSNAP3A, AFTPH, OR2G3, CT83, UGT3A1, CTNNBL1, MSR1, KRTAP5-7, TCEANC, KRTAP20-3, SH3BGRL2, ZNG1B, CRYBG1, SLC1A4, AMPD1, OR14J1, NUP155, IMPG1,
TRIP4, PCLAF, TRIM59, OR4A47, PYDC5, ZBTB10, OR4C16, ZBED6, ZC3H11A, SLC22A5, ATAD2, LELP1, RBBP6, CASP8, DACT1, SLC7A8, TFEC, ENTHD1, MYH13, LUM, SPDYE3, SLF1, GNG11, ITGBL1, SYNGAP1,
HJV, C1S, PDE6C, CEACAM21, FAM240A, SRPRB, SLC35C1, DMAC1, CDC5L, THG1L, FAM110A, PSEN2, SERF1A, SERF1B, VDAC2, ZNF681, GPR22, CHIA, OR52B4, STAT1, TRPA1, SLC17A4, SLC25A46, IFNA2, STK35,
WDR18, MORC1, OR52P1, VPS41, OR13C4, HLA-DQB2, TBP, OR1S1, MCF2, UBN2, BEND2, KCNK2, RPP30, LAIR2, CXCL8, RTN4IP1, F8, TOM1L1, STAB2, DMTF1, CSF2RA, MOV10, TSG101, FETUB, PLPPR3,
KLHL20, STPG2, ATAD1, OR52B2, RNF148, SWT1, ZNF30, BAZ2B, H2AL3, OR10C1, MROH9, OR5L2, SRPK2, SLC16A9, UNC13C, YAE1, CABLES1, ZBTB44, AFF1, OVCH2, RESF1, MS4A1, CCNI2, COL4A6, COL4A5,
SLC6A13, KRT40, HYAL4, OR10A5, PLIN1, PABPC5, SPRY1, NUTM2G, KIFBP, CHRFAM7A, KRTAP10-11, TAS2R42, APELA, GAPT, ZNF221, UGT2B4, KNSTRN, MAP1LC3C, TMEM156, OR52N1, OR4Q3, FSTL5, SERPINB11, CHRNA1, PLEKHA5,
RNF138, CTNNB1, LDLR, KAT14, RNF128, KIF20B, ATL1, RBAK-RBAKDN, CIBAR1, ZNF331, GPC6, CKAP4, SLC60A2, SUGCT, PPP1R21, DHX40, SLC38A3, PRPS1L1, TAFA2, BCL6, ARSG, SPATA17, CPB1, LGALS8, TMEM71,
DDX46, MBNL1, SEC61A1, AMY2A, SPINK5, PLSCR5, PBOV1, GABRA2, NXPE1, FAM13B, C4BPA, CLEC2A, XPR1, PCDHGA3, CNOT2, GTF2H2C, HBB, REEP3, NPIPB12, REG1A, TTLL3, CPAMD8, PI4KB, ASCL3, OR52E5,
AMELX, CARD8, TRIM26, ECT2L, OR51V1, MEI4, HSFX3, E2F4, SMIM10, ZNF507, SPATA31E1, KCNJ16, LDHC, TTR, SULT1B1, ABCA8, CWF19L2, ANKRD22, DDX19A, NEIL1, OR2M4, IFI44, UNC80, DUS4L, KRTAP5-10,
MRPS11, MRPL46, RBM7, ERGIC2, CYP3A43, PCDHGC4, RFTN2, MYT1L, COX7A2, ATP6V1G3, RNASE8, ATOH1, OR2J1, ZDHHC2, POSTN, MGAM2, NDUFS4, GNAO1, WWTR1, MEP1A, CD83, ZNF765, THBS2, IFNL2, PDE7B,
NSRP1, MUC7, TEX50, PRNP, DCAF8L2, NYAP2, ASF1A, LANCL2, DPP10, DEGS1, CCP110, HMGXB4, PCDHGA9, RFPL4A, TM4SF20, BPIFB4, FAM240B, CD2, CPSF6, OR13C9, DEFB125, NXT2, GRID2, RNF180, RNF212B,
NVL, NMUR2, SLC22A10, CA1, IGSF6, LRRC9, KBTBD3, AKR1E2, F7, SLC71A1, CRLF2, OR1J2, CAPNS2, RNASE11, CEPT1, DUSP19, LARP7, PLAC1, CDY1, CDY2A, CABS1, SNX24, CPNE2, TOX4, LRRC39,
OR10K2, ZC2HC1B, DKK2, RAC2, PCDHGA10, FCRL4, PHF8, P2RY13, COL4A2, OR14K1, MAGEA12, CSAG1, TSPAN6, ZBTB33, HOXC12, PDE4D, RRH, RHD, RAP1B, ZC3HC1, KRTAP2-3, REPIN1, GJA10, OR51Q1, TNFSF13B,
OR5P3, RBP7, HPGDS, ZNF486, PITRM1, CD69, DEUP1, GNE, LRRN3, CAPN7, NPIPB3, NPIPB4, CD1C, PALLD, IBSP, MRPL10, LRRC46, TRPC6, OR4A5, LRRC52, UBN1, ANKS4B, RAD52, POU5F1B, OPRM1,
TNFRSF19, TMEM144, SPATA6L, ZNF275, EYA4, RRAGB, PRL, TBC1D8B, SGCA, ARHGAP11A, ZFHX3, DEFB112, KRT27, GOSR2, SHOC2, FAM177B, GUCY2F, JHY, ADGRF1, GYPB, CCM2, LILRB1, ATP5PB, GDAP1, OR5K2,
CMKLR1, SEPTIN2, OXSM, PCDHB5, GJB3, ZNF547, GORAB, DLX4, VCPKMT, PF4V1, CHRM5, GRPEL2, PCDHA7, GKAP1, PFDN4, MARCO, FBXL15, FAM47E-STBD1, PTPRC, KCNJ13, TRIM48, CCAR1, OR4F3, ARHGAP11B, GSDMB,
ZNF532, ASAH2, CHCHD2, IL22RA2, IFNA5, RSBN1L, FOS, TAFA3, EP300, HIPK1, OR9K2, BDH1, MYH10, ZNF554, PTPMT1, BPY2C, ADAM7, ABI3BP, CFAP47, ALOX15B, ARHGAP8, THEMIS, SLC6A16, PCDHB4, OR4C15,
MYH8, NDUFA5, TCEANC2, GTPBP2, MYADM, OR52J3, SPDYA, AARS2, PSMC6, IFNL1, MPV17L, ZNF43, RTP5, OR5AL1, CA13, CBLN2, DNM1L, GABRA1, KCTD15, CDH18, MALRD1, FGF16, LRRTM4, TRIB3, STX7,
GEMIN2, PRDX5, TIMM9, KIAA0586, ZNF613, RAB9B, TTC21B, OR2H2, FANCG, UGT2B11, OR5B3, ARHGEF10, LPL, DNAJC16, CASP9, UTRN, TSGA13, GDF10, DMGDH, ST18, TRPS1, FBXO28, LY6G6F, ARID5B, CDKN1B,
LMOD3, PPT1, SLC35A1, MS4A2, PCDHGB1, POLR3E, DCSTAMP, TGFB2, SFRP4, SGPP2, OR3A2, EIF4A2, GLT8D2, HCFC2, CASD1, OR6K3, OR1N2, OR5M11, SUZ12, NBPF12, FOLR3, FKBP7, OR5D13, CBLL2, ZNF292,
PCDHB7, CLVS2, PAX5, PCDHB2, NOTCH2, PTPRF, SERPINA6, GCNT3, MED12, SLC7A13, OSTN, BMP5, TNFRSF13B, CCDC177, PRKAB1, HMHB1, JCAD, NRP2, SLC39A13-AS1, TUBGCP5, SPATA46, ZFP2, IGFL2, ZNF24, OR13C8,
OR13C3, KCNN4, PAK4, SLC71A2, TEX101, ARHGEF2, GUCA1ANB-GUCA1A, DDR1, STOML3, MPP7, IL6, IFI27L2, ACSL5, HSD17B6, TRIM22, GPX6, C1QTNF7, OR7A5, OR7C1, ACP3, RHOH, ITIH2, RASL12, ZNF260, SPRR2F,
EFNA5, NME7, BLZF1, NDUFAF5, GPR19, KLB, ANKFN1, ADPRH, ABHD12B, TRIM77, ASB4, TOPBP1, RAB27B, FOXK2, IRGM, POU2AF2, MRAS, PLCB1, SDR42E2, MKRN2OS, LYZ, GPR149, BMP6, LMAN1L, RNASEL,
KASH5, PCDHB14, FNDC3B, PSMB6, PPRC1, LCA5, SS18L2, OR5F1, SETD9, MOGAT1, CXCL5, SUPT20HL2, ZBTB35, KCTD3, GPR42, USP18, NPNT, OR4C3, ZNF350, MACIR, RIOK2, FIBIN, PTCRA, CCL18, SMIM15,
ACTL8, GNG2, GPR183, AIMP2, VIT, MCM5, CLPP, SMIM8, CSNK2A2IP, CASS4, KRTAP19-7, MCMDC2, THUMPD3, IL33, LGALS9, OR4S2, DEFB114, USH2A, ADAM22, CMTM8, ACOT12, OR3A1, KRT12, ASB11, SMAD4,
BTG4, HIGD1C, SEMA3C, PECAM1, PCDHB8, RAB14, RHOJ, TSHZ2, NAALAD2, TRAPPC11, RWDD4, DCAF11, HOXC6, MARVELD2, OR5K1, OR4E2, SLC40A1, MORF4L2, CYP2C19, LRIT2, OR8G1, PPP1R36, SLAIN1, OR9H1, KRTAP9-1,
LRRD1, PHOSPHO2, CFAP210, SMARCAD1, LGSN, VIPR1, HADHB, CALM1, EPS8, B4GALT3, RPGRIP1L, CSRNP3, OR7E24, SCNN1D, SLC35E3, ACKR4, DUSP12, RARS1, ZCRB1, OR2W3, FAM168B, PXYLP1, ZFYVE9, AGO3, ERCC5,
GLE1, CSE1L, CCDC181, NDUFA8, TNMD, PSMA7, CFHR2, LRRC17, SFTPA2, OR10H3, PCDHB10, SRD5A3, LCE1C, LYPLAL1, SLC24A5, PROCR, BCAS2, PHLDB2, TFAP2B, AADAC, AZIN1, FLG, UBE4B, OR2K2, ZNF723,
TMEM88, GNAL, PCDHGA4, BUB3, UTP4, BCO1, OR1J4, EFCAB8, KRTAP6-2, TAAR2, BMPER, ZNF90, IL17F, OR1E2, SNCAIP, GAP43, PSMD1, UHMK1, DIS3L, SNX7, CRNKL1, FMO1, DDX5, TRDN, OR2A2,
GPR82, EPCAM, DEFA1B, DEFA3, DEFA1, DCPS, ZSWIM4, OR13F1, OR4F15, CCDC18, GPA33, WFDC10A, MMP13, PFKFB2, EVI2A, JPT1, RPL15, IARS1, EPYC, TTC36, NECTIN3, SPDL1, PRKAR1A, FERRY3, SERPINA9,
MOCS2, EFL1, ITGAL, NT5E, FGFBP2, SPAG4, AP4S1, ADAM18, MYH15, OR5AN1, PCSK2, KCND2, SNRNP48, OR2AP1, SLC38A11, CA3, AMZ2, OLFML3, SLC13A1, CATSPERG, DOK6, PTTG1, DHODH, KRTAP9-2, ANKRD20A1,
TPST2, PDPN, CRIPT, FUZ, PLG, MMAA, SERTM2, KRTAP4-12, CAV1, OR52A5, ALOX5AP, SIKE1, PCYOX1, VCX3B, RNF150, ZNF224, OR4C45, GPD2, DBR1, CUTC, UGT1A1, STRIT1, LSM6, FBXO40, OR9G4,
TYRO3, KMO, OR56B1, EYA1, BAALC, SLC25A26, SPDYE13, TM4SF1, CD300LD, KLHL15, ARMCX3, IL12RB2, MNS1, MAGOHB, RBBP8, KCTD20, ACMSD, TMPO, RANBP17, ZFP1, NUP107, OR4D10, CNTNAP2, GPHB5, GCG,
RCAN1, MTURN, ARHGAP5, CLEC12A, RMDN1, CHST12, EPCIP, RBM46, GRINA, NFILZ, OR5A2, ZNF577, PCDHB3, SLC18B1, PSMC2, RBM23, SMPX, TRIM51, CLDN12, FGA, SLC46A1, APBB1IP, SPTLC3, OR51B6, NXPE3,
P2RX3, STMND1, PRPF3, SPMIP11, UBQLNL, CFI, FGL2, CDSN, EIPR1, DYNC2LI1, PKD2L2, MRAP, ZFC3H1, H2AC7, HYCC2, EIF1, ZNF462, PRODH, BCAS4, ZC3H6, ALG14, OR51E2, OR51C1, MSRA, SCN8A,
ACOT13, TDP2, OCLN, FABP2, MAPK7, ZNF614, BANP, TAF13, OR12D2, PDE1A, PLGLB1, CPA4, OR4Q2, RSL24D1, YAP1, THSD4, DHX38, ADH1B, USP20, SETDB1, SLC1A3, KDM4F, KRTAP27-1, SCPEP1, EPGN,
NLRP5, ANGPTL7, CD84, CDC42SE2, BMP10, FOXD4L3, DAZL, CXCL10, ZNF181, GCM1, HNRNPCL4, OR51I2, ZSWIM2, LECT2, NME4, UGT8, PRKACB, SP140, GABRG1, CCDC198, FCRL1, SPATA7, KCNH7, SMLR1, RBM33-DT,
PKHD1, TPH1, CPB2, SCEL, DYNAP, RAD54B, POU1F1, DEFB134, INSIG1, CIITA, PPIH, OR2J3, FAM187B, SOX4, TEK, ARHGEF9, TXNDC8, PLEKHG7, PCDHGB3, SKA3, OR1B1, TBC1D8, CNOT11, NBPF3, ZC4H2,
OR4F6, ADA2, ZNF3, NEIL3, SAMD9L, TAS2R39, DDX59-AS1, SMR3B, MITD1, MYH11, METTL2B, PCSK1, WDR49, SREBF2, A2ML1, IFIT3, REXO5, RAB6C, SLC9B2, ZNF35, EEF1B2, NDUFS1, EIF2D, POFUT4, SLC2A11,
MGME1, PAQR3, SMCO1, KLHL31, NAB1, UMPS, OR5T3, SLC5A4, SSX4, FAM156A, SERPINA3, KCNMB3, CMTM6, XCL1, TMED10, SPEF1, PALS2, MCCC2, PIK3CA, CRADD, SERPINB4, PPARGC1A, ORC5, KRTAP19-6, BABAM2,
CUL4B, NPEPL1, GABRR2, PRPF38B, NDST4, NCSTN, PWWP3B, ING3, LYRM9, HAUS5, METTL2A, INVS, BIRC6, JADE2, OLIG1, MS4A3, XDH, ACSS3, TSC22D2, ALDH1L2, ZSCAN5C, DRC8, LGALS3BP, OR2A12, MPP2,
OR7D4, FAM199X, RPA3, PNLIP, LIN28B, SPC25, USP47, KTN1, SMARCD1, TLR8, ADD3, LPO, AGXT2, MBD4, CDC14A, WDR3, DCX, TAS2R16, BRIP1, SLC5A12, CUL5, LINC02893, CAPN13, DEFB116, ZFHX4,
MMP26, CCR5AS, TAS2R19, CFHR4, TMEM244, ERAP2, OR7A17, VPS45, MINDY3, ACCSL, PTPRU, NLE1, YIF1B, BIRC5, ZNF205, AKAP7, BSPH1, GKN2, ABI1, FANCD2, OR8K3, GTF3C6, PEX5, ZNF391, CENPVL1,
IL21, SGCZ, ABCG1, TASL, FBXW10, EHBP1, VSTM1, DHRS7, DAPK1, ARF1, LTBP1, CCDC43, TASP1, KIAA1210, LINC02210-CRHR1, OGFOD2, ZNF251, MON1B, LRRC72, FBXO47, SLC45A2, AGPAT4, ACTR3B, RFC5, SPACA1,
SIN3B, DSG4, TAS2R8, HTR1E, WEE1, MSTN, FNDC3A, VSTM2A, CA9, BPIFB1, MRPS27, CD37, SPINK7, ZNF572, PBX1, OR52N4, SBDS, NT5M, PGCKA1, JMY, OAS1, GRM5, TRIM36, TMSB10, HTR3E,
ERI3, CNGB3, ELMOD3, TSR2, DDX53, SULT1C3, GNPDA1, TAAR6, CPAP, SIRPA, TMEM272, ALPK2, ZFPM2, ADAT2, PLEK2, RNASE3, MOV10L1, CNTN5, ZEB2, PDE12, NIPAL3, SNX6, XKR3, DGKH, SGCG,
TRIM49C, CCDC159, PREX2, PARD3, CAPN8, NOSTRIN, SELE, PROX2, SPDYE8, SLC11A1, FIG4, CORO7-PAM16, FAM114A2, MFAP3, FBP1, PRXL2A, KRTAP4-6, SLC16A7, IL17RD, LALBA, FAABTP, MZT1, PCDHGA7, PRH2, ANTXRL,
CLDN20, MINDY1, PRUNE1, GSTM5, CYP2B6, FSHB, HELB, PCDHGA1, ANAPC5, HEPN1, UBE2NL, RPS26, KLRF2, POLR3G, KBTBD4, THBS1, MBD3L2, SNTN, TRIM68, OR2T35, FBXW8, TM9SF4, AMHR2, PSMD7, TTC23L,
FAM174B, NENF, TRNT1, SBSPON, TESPA1, PLAAT1, CLTA, LEUTX, PTGER2, TBC1D3I, ADAM20, RIMKLB, TBC1D22A, SERPINB10, GYS2, ZNF470, PDE6G, CBLL1, CD4, OR10G7, PARP15, CD5, RHOT1, SLC34A2, CKLF,
TK2, CKLF-CMTM1, POGZ, RNF220, CER1, LRTM3, ZNF594, ADAMTSL4, VHL, PRIMPOL, RPN2, SULT1E1, FAM209A, TRIM42, MMP19, TLCD4, ATAT1, ZNF763, STXBP3, TRAFD1, HLA-B, MMP10, KCNS3, PABIR3, SLCO2B1,
NUDT15, FZD6, ZBTB38, FAM204A, H3-3A, SPMIP2, PCDHGA11, ACTR10, CIRBP, TOMM20L, FCRLB, PCDHGB4, PTPRB, SMIM9, ASIC5, SYT9, AIF1, BLVRA, MRPS10, TGFBR3, OR4D2, MDM2, LPAR4, RPS21, KRT20,
DAD1, BCL2L2-PABPN1, RABGAP1L, PLA1A, TLR10, LIX1L, NAPEPLD, KRTAP4-9, LOC100996750, CEMIP2, TBC1D2B, SUCLG1, NIPAL4, EMP1, TMEM273, ZNF66, OR4E1, ARRDC3, EZHIP, SSTR1, TSNAX-DT, NIT2, MIA, FOXN3, LAMP5,
ZDHHC22, FGF7, PRPF4, CDC26, WDR44, NRG1, NME2, TTK, RUBCN, OPALIN, SMIM18, PM20D2, FATE1, CDPF1, RPS27A, TIPARP, NR5A2, TMED7, SMR3A, ARHGAP15, ABRACL, EXOG, QRSL1, OR5H2, LACC1,
LRRIQ3, CLEC3A, SRSF8, BUB1, FIP1L1, HLA-DMB, BCL2A1, H2BC14, SPMIP3, LMOD2, MYH14, SLC17A6, DCLRE1B, SEC23A, SCYGR10, OR2F2, PFKP, AGFG1, AZGP1, GPR171, BIRC3, TMEM94, VN1R2, VWC2L, FAM186A,
CCDC200, SPNS1, OTOA, CLRN1, CASR, COPS8, VIRMA, ZNF880, NUDT19, AQP9, PCDHGB5, DORIP1, NT5C3A, PTPN21, BEX3, SPPL2B, LSM7, TNK1, SDSL, FRG2C, SRGAP2, NCLN, MS4A4E, PHC1, SSX2B,
BRMS1L, HTR2A, TMPRSS11B, HOXD11, SLC38A6, TRMT5, PPIAL4E, GABRR3, CEP41, RPAIN, KLF17, PCF11, SPIN2A, KRTAP9-4, DAPL1, ZNF621, UBAP2L, OR4C12, XAGE5, SHQ1, RANBP3L, NIM1K, GLIPR1L1, SPATA31C2, HINT3,
FFAR2, DDX27, OR1C1, GXYLT2, MTDH, EID2B, AADACL2, CD274, NCOR1, DDIAS, LINC02268, BZW1, KRT24, POM121L12, RIPOR1, SIPA1L2, UBA5, UST, HLA-DOB, NPIPB8, LETM2, UBR3, ACBD5, OR5D18, PNISR

Gene set: FOXC1
forkhead box C1. This gene belongs to the forkhead family of transcription factors which is characterized by a distinct DNA-binding forkhead domain. The specific function of this gene has not yet been determined; however, it has been shown to play a role in the regulation of embryonic and ocular development. Mutations in this gene cause various glaucoma phenotypes including primary congenital glaucoma, autosomal dominant iridogoniodysgenesis anomaly, and Axenfeld-Rieger anomaly. [provided by RefSeq, Jul 2008] (NCBI Entrez Gene Database, 2296)
Link: https://ncbi.nlm.nih.gov/gene/2296
